Monocyte, Bone
Mus musculus, CellMarker 2.0

Cell Ontology: CL:0000576
Papers: Single-cell analysis of mixed-lineage states leading to a binary cell fate choice. Nature 2016 (PMID 27580035) | Cellular Heterogeneity and Lineage Restriction during Mouse Digit Tip Regeneration at Single-Cell Resolution. Developmental cell 2020 (PMID 32097654) | Heme-stress activated NRF2 skews fate trajectories of bone marrow cells from dendritic cells towards red pulp-like macrophages in hemolytic anemia. Cell death and differentiation 2022 (PMID 35031770)
Tissue: Bone
Condition: normal

Marker genes (7):
- Csf1r (colony stimulating factor 1 receptor): experiment (PMID 35031770)
- Ctss (cathepsin S): single-cell sequencing (PMID 27580035)
- Cybb (cytochrome b-245, beta polypeptide): single-cell sequencing (PMID 27580035)
- Irf8 (interferon regulatory factor 8): single-cell sequencing (PMID 27580035)
- Ly6a (lymphocyte antigen 6 family member A): single-cell sequencing (PMID 27580035)
- Lyz2 (lysozyme 2): experiment (PMID 32097654)
- Slpi (secretory leukocyte peptidase inhibitor): single-cell sequencing (PMID 27580035)
